# mitochondrial ribosome binding

Organism: Sus scrofa
Source: Gene Ontology annotations
Aspect: molecular function
Evidence codes: IBA biological aspect of ancestor; IEA electronic annotation

Binding to a mitochondrial ribosome.

Genes annotated directly (1):
- GUF1 (GTP binding elongation factor GUF1): enables, IBA

Genes annotated directly: enables, IEA (5):
METTL17 OXA1L TACO1 TMEM223 UQCC5

Further genes annotated to more specific terms (3):
MALSU1 MPV17L2 NDUFAB1

Identifier: GO:0097177
Parent terms: is a ribosome binding
Child terms with annotated genes: mitochondrial large ribosomal subunit binding (3)
